# congenital stationary night blindness 1F

Organism: Homo sapiens
Source: GenCC gene-disease validity submissions

Genes (1):
- LRIT3 (leucine rich repeat, Ig-like and transmembrane domains 3): moderate (autosomal recessive, Ambry Genetics); strong (autosomal recessive, Labcorp Genetics (formerly Invitae)) PMID:23246293 PMID:24598786; strong (autosomal recessive, G2P) PMID:23246293 PMID:27428514; strong (autosomal recessive, PanelApp Australia) PMID:23246293 PMID:24598786

Identifier: MONDO:0014026
